# cardiolipin biosynthetic process

Organism: Xenopus tropicalis
Source: Gene Ontology annotations
Aspect: biological process
Evidence codes: IBA biological aspect of ancestor; IEA electronic annotation

The chemical reactions and pathways resulting in the formation of cardiolipin, 1,3-bis(3-phosphatidyl)glycerol.

Genes annotated directly (3):
- pgs1 (phosphatidylglycerophosphate synthase 1): acts upstream of or within, IEA | involved in, IBA
- crls1 (cardiolipin synthase 1): involved in, IBA
- tamm41 (TAM41 mitochondrial translocator assembly and maintenance homolog): acts upstream of or within, IEA | involved in, IBA

Identifier: GO:0032049
Parent terms: is a phosphatidylglycerol biosynthetic process; is a cardiolipin metabolic process
